Transcription factor: FOXL1 (forkhead box L1)
Species: Homo sapiens
Database: ChEA3 tissue library, brain
Content: genes co-expressed with the factor in samples of this tissue

Co-expressed genes (300):
S100A6, LGALS1, TMPRSS15, NT5E, ITGA5, NIBAN2, IGFBP6, FXYD5, TCIRG1, LOXL1, ITGB3, MMP2, CAVIN3, LOXL2, STEAP3, GGT8P, PLP2, AC073621.2, ITGA3, RAC2, C1orf94, SH2B3, FOSL1, AC004231.7, SERPINA6,
CAPN2, MYOF, APCDD1L, MVP, CAV1, TGFB1, CD109, S100A16, HGF, PIEZO1, EHBP1L1, ECE1, ALDH1A3, CAVIN1, CGB8, HOXD11, TGFBR2, ANXA1, PADI3, IRAK1, ADGRF4, SERPINE1, TRGV7, KRTAP16-1, PNLIPRP3,
SPOCD1, COL6A3, CTB-60B18.15, KRTAP1-5, DDX43P3, TGFBI, RP11-64D22.5, CA9, ZP1, TIMP1, AKR1C7P, EMP1, VIM, IGKV1OR-2, EHD2, GFPT2, MLPH, COL6A2, ITPR3, TAGLN2, SSMEM1, TLN1, SQOR, CD68, ASPH,
CPA4, TBX18, MT2A, RP11-153F5.3, COPZ2, FBN1, COL7A1, SMTN, OR10Y1P, TPM4, MSN, ITGB1, PLOD2, CTB-60B18.22, SBSN, P4HA2, TRAM2, FN1, PTGER2, SRPX, TRBV7-3, S100A11, P4HB, TMEM158, RHOC,
MYH9, TBX2, HCG4P7, IL36B, CSF3, KRT79, RP11-299H22.3, FOXC2, SDR42E1P3, CD163L1, LOX, CSPG4, TMCO4, KRT34, PLOD1, IGKV1OR9-2, CHPF2, LRRC15, ECM1, DCBLD2, CD151, CRYBG1, KCNN4, AHNAK2, RTL3,
EMP3, ADAMTSL1, RP11-350J20.9, SEC61A1, S100A3, SSC5D, MMP14, TNFRSF12A, AC005077.14, S100A10, EREG, COL13A1, HOXD13, LIF, PLAU, PKM, ACTN4, CALU, STC1, AC010091.1, FLNC, AHR, WDR1, PERM1, ADGRE5,
SLC4A2, HLA-DRB5, BDKRB2, PLAUR, SEMA7A, RP11-299H22.4, PXN, RRAS, ACTN1, CLIC4, UCN2, ENG, MYO1C, HEXB, QSOX1, EFEMP2, RIN1, SH3BGRL3, SHC1, CCRL2, NIBAN1, CAPG, SDR42E1P4, NRP1, IL1B,
SERPINB7, BLK, FURIN, FKBP10, DDR2, RRAD, CALR, RFX8, IL31RA, COL6A1, ANKRD52, CATSPER1, AOX1, GNG12, ARSI, KRT82, MT1L, LRRC59, IL6, FOLR3, IGFBP7, ADAM12, IL24, CAP1, SLC16A3,
AQP9, EIF4G1, KDELR3, GLIPR1, CREB3L1, LAMB1, TRBV12-4, CPT1A, IQGAP1, ARTN, PCOLCE, ELK3, CLMP, GALNT10, GPAT3, TUBB6, TNFRSF10D, GREM1, IER3, LTBP2, ERAP2, CTSA, MAGEA5P, LAMC1, SURF4,
GRN, SYDE1, LASP1, ARHGDIA, LTBP3, AKR1B1, CAST, BMP1, HDLBP, PFN1, RP11-573D15.1, TUBB4B, EVC, CLEC11A, GANAB, B2M, PVR, CDH13, SERPINB2, FHOD1, TXNDC5, WNT5A, CCDC9B, NID2, SIGLEC18P,
FLNA, RGS3, SNAI2, SCML2P1, RRBP1, SLC20A1, INHBA, LINC03040, LAMP1, ELF4, HLA-A, FDCSP, CCND1, NACC1, PLEKHG4, KANK2, RP11-496I2.5, GEM, ARPC1B, SMIM3, MYLK, ZYX, TSLP, ADAMTS12, BDKRB1,
SBNO2, PAPSS2, PPIB, SLC43A3, VCL, PALM2AKAP2, SLFN5, TSPO, AC013461.1, HOXD10, IL36RN, ERGIC1, FOSL2, CD63, ERRFI1, GJD3, FAM120A, SEC24D, SRGN, ETS1, TRIML1, ITGBL1, AC090094.1, ADRA1B, PDIA3
